GTF3C3
Homo sapiens, miEAA, miRTarBase mature

microRNAs (17):
- hsa-miR-1207-3p
- hsa-miR-1321
- hsa-miR-16-5p
- hsa-miR-204-5p
- hsa-miR-211-5p
- hsa-miR-29b-1-5p
- hsa-miR-30c-5p
- hsa-miR-3162-5p
- hsa-miR-34a-5p
- hsa-miR-4446-5p
- hsa-miR-4739
- hsa-miR-4755-5p
- hsa-miR-4756-5p
- hsa-miR-484
- hsa-miR-5006-3p
- hsa-miR-623
- hsa-miR-6760-5p
